Organism: Homo sapiens
Source: Enrichr library Rummagene signatures
Set type: gene sets mined from supplementary tables of open-access papers
Resource: https://rummagene.com/

Labelled up (60):
AGAP1, ARV1, BMS1, CCDC34, CDCA3, DUT, E2F6, E2F8, ELP4, FEN1, HBA1, HBA2, HBB, HBD, HSD17B12, KBTBD4, MCM6, MKI67, MSH2, MTBP, MYL6B, MZT1, NSD2, NUP107, NUP160,
NUP35, PARPBP, PCID2, PGAP2, PIGM, PLEKHA6, POGLUT2, POLE2, PPP1R9A, PRMT3, PTPMT1, R3HDM1, RAD1, RAD51AP1, RCCD1, RMND5A, RPE, RPEL1, RPRD1A, SNRPD1, SPAG16, SSRP1, TAF1B, TMEM126B, TMEM128,
TMEM183A, TMEM183BP, TMTC4, TOM1L1, TSEN15, TSEN2, TXLNG, UGGT2, URB2, ZNF367

Gene set: PMC8683478-41419 2021 4447 MOESM3 ESM.xlsx-Up PVTT Vs Tumor-Annotation
Study: PMC8683478
